Organism: Homo sapiens
Source: Probes & Drugs

Targets (5):
- ALDH1A1 (aldehyde dehydrogenase 1 family member A1): biochemical pActivity 4.45
- FFP: biochemical pActivity 4.3
- GAA (alpha glucosidase): biochemical pActivity 5.5
- FBXO3 (F-box protein 3): biochemical pActivity 4.8
- KDM4E (lysine demethylase 4E): biochemical pActivity 5.5

Compound: GJ071
